# KCL22

Organism: Homo sapiens
Source: Harmonizome dataset CCLE Cell Line Gene CNV Profiles
Set type: cell line
Association: gene-cell line associations by copy number variation of gene across cell lines
Measurement: copy number variation by microarray

A Philadelphia chromosome-positive cell line established from peripheral blood of a patient with chronic myelogenous leukemia in blast crisis. (BRENDA Tissue and Enzyme Source Ontology, BTO_0004137)

High copy number (242):
ERICH1, NEB, MYOM2, MIR548AI, SPATA17, PTPRK, ENTPD4, R3HCC1, TNFRSF10A-DT, EGR3, C8orf58, SORBS3, PDLIM2, BIN3-IT1, TNFRSF10A, CCAR2, BIN3, TNFRSF10B, RHOBTB2, PEBP4, SFTPC, LGI3, REEP4, BMP1, UNC5D,
POLR3D, MIR320A, PHYHIP, PIWIL2, SLC39A14, ADRA1A, BNIP3L, PNMA2, MIR596, PPP2R2A, DPYSL2, CLN8, KCTD9, DOCK5, KBTBD11, CDCA2, GNRH1, EBF2, NEFL, NEFM, LOC100507156, LOXL2, CHMP7, NKX3-1, NKX2-6,
TNFRSF10D, LOC286059, TNFRSF10C, LOC254896, HR, NUDT18, STC1, FBXO16, ESCO2, PBK, MIR4288, FZD3, FHIP2B, ADAMDEC1, ADAM7, INTS9, EXTL3, HMBOX1, TEX15, LOC286114, PURG, DOK2, GFRA2, MIR4287, NUGGC,
SCARA5, XPO7, PNOC, ZNF395, ELP3, CHRNA2, SCARA3, C8orf48, DLGAP2, PPP3CC, NPM2, FGF17, INTS10, LPL, STMN4, TRIM35, ATP6V1B2, LZTS1, CCDC25, LZTS1-AS1, MIR3622A, MIR3622B, LOC340357, DMTN, NAT1,
NAT2, PTK2B, LOC100128993, DUSP4, MIR3148, SARAF, PPP2CB, UBXN8, DCTN6, SMIM18, GTF2E2, GSR, LONRF1, MIR3926-2, MIR3926-1, MBOAT4, LEPROTL1, DLC1, TDRP, LOC286083, LOC157273, CLU, LOC100287015, LOC100506990, OR4F21,
KIF13B, WRN, LINC02209, RBPMS-AS1, ASAH1, MIR124-1, MIR124-1HG, MIR597, TUSC3, ANGPT2, SH2D4A, SLC35G5, BLK, MIR598, FBXO25, DEFA5, MIR4660, NEXMIF, GATA4, MTMR9, MIR1322, ERI1, PPP1R3B, ZNF596, SLC18A1,
DEFB134, PRSS55, NEIL2, CTSB, TNKS, DEFB135, DEFB136, PCM1, DEFA10P, FDFT1, PRAG1, DEFA4, DEFA6, PINX1, C8orf74, RBPMS, RP1L1, CLDN23, MCPH1, TDH, CSGALNACT1, MSR1, MFHAS1, LINC00208, FGL1,
MIR383, XKR5, MIR4659A, MIR4659B, DEFB1, GS1-24F4.2, SOX7, FAM86B3P, LINC00589, FAM167A-AS1, FAM167A, LPA, MORC4, PSD3, AGPAT5, FGF20, MTUS1, VPS37A, SLC7A2, MTMR7, PDGFRL, DUSP26, RTL4, MICU3, ARHGEF10,
NRG1-IT3, CNOT7, ZDHHC2, RPL23AP53, RNF122, DEFA3, MSRA, EPHX2, USP17L3, RFPL4A, LOC392232, ADAM28, DEFT1P, DEFT1P2, MAK16, TTI2, POFUT3, USP17L8, SPAG11A, FAM90A10, FAM90A7, DEFA1B, DEFA1, TRMT9B, DEFB4A,
DEFB4B, FAM66E, IGLL5, KCNB2, TCIM, KCNU1, ZNF705B, THAP1, SFRP1, MIR4469, GINS4, GOLGA7, RNF170, NOTCH2, FAM86B1, UBE2V2, GPAT4

Low copy number (431):
SLC5A11 WSCD1 MGP TNFRSF13B PTPRQ SHROOM2 SHISA9 PAGE1 RCVRN UBN2 SLC25A18 PLEKHA3 BRDT ZNF844 SPMIP2 SPACA5 SPACA5B LINC02901 LOC100507346 SLC25A33 MIR93 MIR25 MIR106B CALCRL CYP4F11
PATJ MCM7 CASK PTCH1 PIMREG AIPL1 C17orf100 ALOX15P1 MIR4520-1 MIR4520-2 SLC13A5 VMO1 CHRNE PLD2 GLTPD2 PSMB6 C17orf107 MINK1 TM4SF5 ENO3 PFN1 SLC25A11 RNF167 GP1BA CAMTA2
SPAG7 INCA1 SLC52A1 KIF1C ZNF594 USP6 MIS12 LOC728392 DERL2 ZNF232 RPAIN C1QBP PLXNA4 RABEP1 CREB5 KIAA0753 TXNDC17 MED31 TRPC3 MFSD6L SPDYE4 CCDC42 NDEL1 ZMYND15 CXCL16
MED11 GRIN2A ARRB2 NINJ2 MYH10 XAF1 BACC1 LOC100506713 RNASEK-C17orf49 CLEC10A MIR497 RNASEK MIR195 SLC16A13 SLC16A11 BCL6B MIR497HG ALOX12 PLSCR3 MIR324 ACADVL CTDNEP1 SLC2A4 ELP5 GABARAP
CLDN7 PHF23 DVL2 ASGR2 ASGR1 NLGN2 TMEM256-PLSCR3 PITPNM3 YBX2 TMEM256 PIK3R5 PIK3R6 RELN TNK1 NEURL4 EIF5A GPS2 ACAP1 PELP1 OVCA2 DPH1 MIR212 MIR132 XIRP2 HIC1
TMEM95 CLUH ABTB2 NUP88 OR1G1 OR1A2 ALOX12P2 OR1D2 TNFSF13 OR1A1 TNFSF12-TNFSF13 TNFSF12 SLC35G6 POLR2A OR3A2 OR3A1 ALOX15 FBXO39 DLG4 CHRNB1 SPEM1 SPEM2 FGF11 TMEM102 ZBTB4
SRR SNORD91B TSR1 SNORD91A MNT SERPINF2 CFAP52 SCIMP VAMP2 TMEM107 BORCS6 MIR4521 CNTROB TRAPPC1 KCNAB3 SCARNA21 LOC284023 CHD3 CYB5D1 TMEM88 NAA38 KDM6B RPL29P2 WDR81 MIR22HG
TLCD2 MIR22 CCPG1 KIR3DL2 KCTD11 METTL16 PAFAH1B1 MIR1253 OR1E2 ZFP3 NLRP1 OR1E1 OR3A3 SPATA22 ASPA PTGER4P2-CDK2AP2P2 EFNB3 TEKT1 OR1D4 TRPV3 TNRC6B RPA1 BHLHA9 TRARG1 LOC100130950
PER1 HES7 MIR4314 ALOX12B AURKB GLP2R GUCY2D ALOXE3 PFAS ELAC2 SLC1A2 RILP SCARF1 PRPF8 DNAAF4-CCPG1 MYO1C PITPNA-AS1 INPP5K DSG1 P2RX5 EMC6 TAX1BP3 P2RX5-TAX1BP3 MAGOH2P ADPRM
SCO1 MYH3 HASPIN OR2T3 SHPK MYBBP1A GGT6 SPNS2 RTN4RL1 ATP2A3 P2RX1 CAMKK1 WRAP53 SNORA67 SNORA48 EIF4A1 SENP3-EIF4A1 SNORD10 SENP3 OR3A4P FAM227B SERPINF1 LINC00324 CTC1 ALOX15B
OR1D5 MYH1 SLC43A2 CRK TMEM220 TBC1D28 EFCAB6 PIRT TMEM238L MPDU1 CD68 SMYD4 MAMDC2 SGSM2 MYH4 EVPLL MIEF2 SMCR8 FLII LLGL1 ALKBH5 LINC00670 MRM3 ANKRD11 YWHAE
FOXO3B ZNF286B CTNS SLC47A1 DHX33 SMG6 PLD6 NCBP3 COPS3 SACK1G MAPK7 MIR1180 B9D1 MFAP4 RNF112 KCNJ18 KCNJ12 DHRS7C CGNL1 SHMT1 TOP3A FBXW10 TVP23B CCDC144NL EPN2-IT1
MYOCD DBIL5P GEMIN4 TLCD3A MTRNR2L1 GLOD4 TRIM16L CERS6 FAM27E5 CDRT15L2 DHRS7B FLJ36000 CCDC144CP ALDH3A2 EPN2-AS1 FLCN RASD1 MED9 SOX15 LIAT1 MYH2 MYH13 KRT17P5 STX8 DNAH2
RFLNB SLC47A2 CYB5D2 SMTNL2 AKAP10 MPRIP PRPSAP2 ATPAF2 MIR33B SREBF1 SMCR5 MGC12916 CDRT15 DRG2 TOM1L2 KRT16P3 ANKFY1 USP43 MYO15A PITPNA UBE2G1 MYH8 NATD1 DRC3 ZNF287
ZNF624 EPN2 MIR1288 UBB CENPV TIMM22 LINC02693 PIGL SNORD49A TRPV2 SNORD49B SNORD65 NTN1 SNHG29 SLC5A10 ZZEF1 TMEM11 ULK2 NT5M SAT2 DOC2B GID4 CDRT15P1 COX10 FAM106C
MEIS3P1 SORCS3 LOC284009 MIR4731 MIR3183 LRRC75A TRPV1 ZSWIM7 FRMPD4 ADORA2B FXR2 SHBG COX10-DT TBC1D26 HS3ST3B1 CDRT15P2 CDRT7 NCOR1 UNC5C PRKCA CLCN4 TTC19 ATP1B2 ARHGAP44 CCDC144A
CDRT4 PMP22 SPECC1 FHOD3 MIR744 TEKT3 ZNF18 TVP23C DNAH9 ALDH3A1 MAP2K3 SCFD2 PCCB RAI1 SPNS3 LOC339166 ITGAE FBXW10B LGALS9B RAP1GAP2 PTPRM VPS53 DOCK3 SPG7 HS3ST3A1
TVP23C-CDRT4 GAS7 FGF7P6 SPRNP1 LOC653486 LOC100506388
